# abnormal masseter muscle morphology

Organism: Mus musculus
Source: Mouse Genome Informatics, Mammalian Phenotype annotations of single-gene genotypes

any structural anomaly of the masticatory muscle of posterior cheek with origin from the inferior border and medial surface of the zygomatic arch, with insertion into the lateral surface of the ramus of the mandible, with nerve supply from the masseteric nerve, and whose action closes the jaw during chewing

Genes whose perturbation gives this phenotype (5):
- Hoxb1 (homeobox B1): Hoxb1<tm1Mrc>/Hoxb1<tm1Mrc> PMID:8898234; Hoxb1<tm2Mrc>/Hoxb1<tm2Mrc> PMID:8898234
- Csf1 (colony stimulating factor 1 (macrophage)): Csf1<op>/Csf1<op>
- Ighmbp2 (immunoglobulin mu DNA binding protein 2): Ighmbp2<nmd-2J>/Ighmbp2<nmd-2J> PMID:7749225
- Ednra (endothelin receptor type A): Ednra<tm6(Edn1)Hku>/Ednra<+> PMID:19017795
- Pak1ip1 (PAK1 interacting protein 1): Pak1ip1<mray>/Pak1ip1<mray> PMID:23935987

Further genes annotated to more specific terms (1):
- Tbx1 (T-box 1)

Identifier: MP:0004235
Parent terms: is a abnormal masticatory muscle morphology
Child terms with annotated genes: absent masseter muscle (1)
